Rieger Syndrome
Homo sapiens, Enrichr library GeDiPNet 2023

Set type: genes associated with a disease
Resource: http://gedipnet.bicnirrh.res.in/

Genes (13):
PIK3R1, PTCH1, LETM1, IGF1R, COL4A1, WHCR, PITX2, NSD2, FGFRL1, FOXC1, CPLX1, ADAMTSL1, CTBP1
